parasegment 6
Drosophila melanogaster, Alliance of Genome Resources curated wild-type expression

Embryonic metameric unit comprising the posterior compartment of thoracic segment 3 and the anterior compartment of abdominal segment 1.

Identifier: FBbt:00000144
Parent terms: is a parasegment
Child terms with annotated genes: abdominal segment 1 anterior compartment (1); metathoracic segment posterior compartment (2)

Genes expressed here (6):
- Antp (Antennapedia): (embryonic stage 14, immunohistochemistry) PMID:2573526; (embryonic stage 11, in situ reporter) PMID:7907545; 4 more
- en (engrailed): (embryonic stage 17, in situ reporter) PMID:16155187; (embryonic stage 14, in situ reporter) PMID:16155187; 2 more
- eve (even skipped): (embryonic stage 10, immunohistochemistry) PMID:8575330; (embryonic stage 11, immunohistochemistry) PMID:8575330
- ftz (fushi tarazu): (embryonic stage 8, immunohistochemistry) PMID:2276626; (embryonic stage 4, transcript expression) PMID:2877745; 39 more
- shn (schnurri): (embryonic stage 14, RNA in situ) PMID:7774017
- Ubx (Ultrabithorax): (embryonic stage 16, in situ reporter) PMID:1680046; (embryonic stage 12, in situ reporter) PMID:1680046; 48 more

Further genes annotated to more specific terms (2):
- CdGAPr (Cd GTPase activating protein-related)
- T48 (Transcript 48)
